Organism: Homo sapiens
Source: Enrichr library GTEx Aging Signatures 2021
Set type: genes differentially expressed between older and younger samples
Resource: https://gtexportal.org/

Up-regulated or higher (250):
ACKR1, ADAMTS4, ADCY1, ADCYAP1, ADGRG7, ADH1B, ADRA2C, ALDH7A1P1, ALOX15B, ANKRD22, APOC1P1, APOC4, APOLD1, AQP12B, ARG1, ARHGAP42-AS1, ART5, ASS1P13, BCORP1, BIRC7, C1QB, CA4, CALCA, CCL18, CD163,
CEACAM22P, CEBPD, CELP, CFHR3, CFHR4, CH25H, CHI3L1, CHIT1, CHMP1B2P, CLEC4M, CNPY1, CRYBA2, CSAG2, CYP26A1, DAPL1, DCSTAMP, DDX3Y, DEFB1, DEPP1, DIO3OS, DNAH5, DNASE2B, DPY19L4P1, EBI3, EDA2R,
EEF1A1P31, EEF1GP7, EIF1AY, ENO4, F2RL3, FAM25EP, FAM99A, FAM99B, FBLN1, FMO2, FMO3, FRMPD4, FSIP2-AS1, GABBR2, GABRB1, GCG, GDI2P2, GLUL, GPC3, GREM1, GYG1P1, HKDC1, HNRNPA3P7, HPR, HS3ST4,
HSD17B3-AS1, IER3, IGFN1, IL17B, IL20, IL33R, INHBB, INMT, INS, IRX2, ITLN2, KCNJ16, KDM5D, KIF26B, KLK4, KNOP1P2, LCN1, LCN15, LINC00278, LINC00421, LINC00484, LINC00648, LINC01704, LINC01907, LINC02105,
LINC02227, LINC02291, LINC02347, LINC02388, LINC02764, LINC02826, LINC02920, LIPM, LMO3, LNCTAM34A, LOC100130587, LOC100419562, LOC100420018, LOC100506444, LOC101928416, LOC101928797, LOC101929427, LOC102724560, LOC105375814, LOC105375903, LOC728488, LOC728506, LPO, LY6H, MAGEA11,
MAGEC3, MAP3K2-DT, MAPK8IP1P1, MEOX1, MIR210HG, MIR4500HG, MLIP, MMP12, MMP7, MOCOS, MPPED2-AS1, MRPS36P5, MS4A4A, MS4A6E, MS4A8, MT1A, MT1JP, MT1M, MT1X, MYH2, MYO16-AS1, NAP1L1P3, NEFL, NEURL2, NFIA-AS2,
NKAIN4, NKX2-1, NKX2-2, NLGN4Y, NOTO, OLFML2B, OR2A20P, OR2L1P, OR52N3P, OSTN-AS1, PAPPA, PLCXD3, PPIAP83, PRKY, PRSS45P, PTCHD3, PTCHD4, PURPL, PWRN1, PWWP3B, RAB3C, RAPGEF4-AS1, RARRES1, RBMY2SP, REN,
RIMS1, RIMS2, RN7SKP292, RN7SL236P, RN7SL419P, RNU1-16P, RNU5F-1, RNU6-353P, RPL10AP11, RPL23AP61, RPL23AP75, RPL29P1, RPL7AP3, RPL7P39, RPL9P2, RPS4Y1, RUMY1, SAA1, SCGB1A1, SCGN, SCMH1-DT, SCRT2, SERPINA3, SERPINE1, SERPINF2,
SF3A3P1, SFTPA1, SFTPA2, SFTPC, SIGLEC12, SIGLEC8, SLC13A5, SLC14A2, SLC1A3, SLC25A18, SLC35F4, SLC38A8, SLCO2B1, SLCO4A1, SLCO4A1-AS1, SLED1, SNORD19C, SOCS3-DT, SOCS5P2, SOHLH1, SST, ST13P20, STMN2, SULT1C2, TAB3P1,
TBC1D3L, TBX18, TDRD5, TEKT4, TMEM235, TMSB4Y, TREM2, TSGA13, TTTY10, TTTY14, TXLNGY, UCA1, UMODL1-AS1, USF1P1, USH1C, USP9Y, UTY, VAX2, VN2R10P, VSIG4, WIF1, ZFY, ZNF534, ZNRF3-AS1, ZSCAN4

Down-regulated or lower (250):
RHO, LINC02901, KCTD4, IRX6, NAMA, MEP1A, CLDN2, SPMAP1, TGM5, TP53TG3D, FOXD3, RIPK4, INSM1, LINC01954, IVL, ZNF280A, ADGRF5P1, CTSV, PTH2, PITX3, SLC25A47, MOGAT2, TSIX, LINC02516, GRIN2B,
IFNG, ROCK1P1, AGR2, RPL12P8, GLYATL1B, PYURF, H2BC13, CHP2, KRTAP4-12, HOXC10, ERVW-1, IL37, NGFR-AS1, TRIM15, SERPINB2, A1CF, TMPRSS11B, RN7SL81P, UNC5D, LINC00668, ANXA8L1, LINC02312, KRT86, KRT20, KRT73-AS1,
CIMIP2C, NEFH, C22orf31, APOH, TMCO2, RPS17P3, GRHL2, MROH2A, CLCA1, FSBP, GPR15LG, EEF1A1P23, SSUH2, LOC100286958, EEF1GP4, ADGRG4, IL23R, PGM5P4-AS1, TEX35, FAM216B, OR2W6P, SLC38A3, FAM151A, SLC7A3, BHMT,
PWAR1, MISP, CCL3L3, DCDC2C, RETNLB, SYPL1P2, CPEB1-AS1, CD1E, CDH16, VRTN, FLRT3, TTC39DP, SIK1, LOC100130550, LOC645433, CHRM4, OR52B6, SPMAP2L, ARHGAP40, OR6L2P, MTATP8P2, LINC01783, MUC17, KRTAP4-9, MYCN,
PGM5-AS1, C6orf15, SCNN1G, PTENP1-AS, LINC01606, ULBP3, DRD1, TRPA1, KRT81, ANO3, CEACAM5, DLX3, PRSS35, GRID1, SPTSSB, PIRT, LOC440311, C19orf84, EIF3LP3, KRT72, NOG, CDH17, RNF186, ERLNC1, CIDEA,
TERLR1, GNRH2, PCK1, GLIS1, RAET1K, GPR179, TNNI3, RPL37P20, TGM6, LINC01291, RGS9BP, NDP, CENPCP1, ZAN, TEKT2, PTPRD-AS1, CNTN6, LINGO4, C1QL4, KRT78, FAM138B, CDX2, HOXA11, XIST, LINC02608,
PRIMA1, EHF, LINC01362, CNTNAP2, GLULP4, PRSS12, C16orf89, FOXI3, TMPRSS11D, ALK, MANEALP1, SALRNA2, FOXF2, LOC112267871, PHOX2A, LINC00974, LOC100653233, GSTM1, GABRG1, H2BC6, PHGR1, TNFSF11, PROKR2, PRRX2, HBZ,
COL22A1, DNTT, KRTDAP, F2, KRT6B, IL25, SACK1E, NCCRP1, OPRK1, MSI1, KCNG1, LINC02694, KIR3DL3, BMS1P7, CDIPTOSP, RPL34P22, SLC17A3, BEST2, NR0B1, RPL7AP21, CLCNKB, SAGE1, TAFA4, IFNA5, UGT3A2,
PGM5P3-AS1, LINC00635, TSPAN8, CACNA1S, RPL18AP1, MYO5BP3, LRRC14B, AOC1, CD207, PRR35, ERN2, NALF2, C10orf90, FAM9C, TAS2R18P, LINC01587, ESYT3, SAMD7, ST6GALNAC5, PRKCG, ADIPOQ, HSD11B2, LOC100420580, RPL7AP28, SLC45A2,
TREML4, LINC00636, RPL13P2, SIGLEC6, LRRC15, HMGCS2, FOXI1, CSMD1, GOLGA6L7, CLEC4F, SLITRK6, GAL3ST3, RNU1-123P, SLC6A19, HNF4A, SLC35G3, NEFM, CYP2C18, CEACAM7, FOXJ1, KIF25-AS1, RNF222, DDIT4L, TNFSF15, MYO18B

Gene set: GTEx Spleen 20-29 vs 70-79
